Organism: Homo sapiens
Source: Harmonizome dataset TISSUES Text-mining Tissue Protein Expression Evidence Scores
Set type: tissue
Association: protein-tissue associations from automated text-mining of biomedical literature
Measurement: association by text-mining

Genes (713):
RET, TPCN1, SLC5A5, TG, CALCA, PAX8, TSHR, MRO, CHST14, AKT1, PTCH1, NIM1K, TP53, ADAT2, WDR3, PTEN, ASCL1, RNF122, TNFSF10, ZNF20, CASP3, ZNF121, NKX2-1, BAG3, CEACAM4,
TPO, CDKN1A, ZHX2, CCND1, CASP8, BAX, KRT80, CDH1, CCDC6, PARP1, DEFB114, BIRC5, MTOR, HDAC9, EGFR, CBX7, SSTR5, NNMT, HRAS, SSTR2, QPCTL, CHGA, DIO1, PSME3, THBS1,
MADD, INSL3, MDM2, SSTR1, CDK5R1, IQGAP3, BCL2L1, CDKN1B, S100A4, VASN, MMP2, LGALS3, PTTG1, SST, THRB, TWIST1, P3H2, CCNB1, STK3, ESR1, KAT5, PXN, PIK3CA, RLN2, PKN1,
BMF, CDC23, PRIMA1, CCDC80, ANXA5, PRKCA, FGFR1OP2, SNAI3, PTTG1IP, ID4, RASSF3, RASSF6, STK26, SKP2, CDK2, RPS6KB1, PAK1, RPS19BP1, ATF1, S1PR1, GOLGA5, RAP1GAP, PSPN, MMP9, RASAL1,
RASIP1, NOTCH1, SRC, KIF15, IGF1, SEC62, STOML2, STAT3, GAS6, FGF12, HMGA1, XIAP, MBTPS1, CCND3, LIMA1, ZNF197, TMSB10, TNF, KRAS, HS6ST2, SNAI2, SLC2A1, AXL, BIRC2, SLC26A4,
FN1, THADA, STPG1, PCM1, LRP1B, PAK6, CDK6, RPIA, VEGFA, RASSF2, ZNF331, TGFB1, IGHG1, AP1G1, CASP9, NRAS, KIFC1, SAV1, BCL2L11, SMUG1, HNF1B, PPARG, DNTT, PRKACA, GPER1,
PRRX1, FASLG, CDK5, GADD45A, CDK4, CCN2, TLN1, MAGEA3, PRKCE, S1PR3, CTSL, AKT3, NDUFA13, ACTB, IKBKB, TIMP1, PLAU, CASR, VEGFC, JUN, ITGB1, ACTG1, ID1, ITCH, HSP90AA1,
RASSF5, CAMLG, SIRT3, BRAF, RXRG, PROM1, TNFRSF10B, MIR25, TNS1, GRB14, PI3, MAPK9, BIRC3, HNRNPD, GAB1, NBN, IL1B, RBBP4, MAP1LC3B, INS, TAP1, MT1X, MT1G, SOCS1, SMAD4,
GPR4, GPR68, BCL2, MMP1, MET, H3-7, ENPP2, H3-3A, H3-3B, RHOB, MIR17, QPCT, CEACAM1, RAC3, CTSV, HNF1A, RAC1, HADHA, TACC3, CD109, SOCS5, MIR183, CDK1, PITX2, BID,
TSPAN1, KISS1, KISS1R, RARS1, FGFR4, NECTIN1, CCNG2, STEAP1, ID3, ADIPOR2, MAP2K1, TRAF3, HES2, ADORA3, AURKB, TPX2, IL1A, CES2, GAST, RELA, ADGRE5, TRAF3IP2, RFC2, IL17A, DACT2,
ACTR3B, TRAF6, PPRC1, IL17RA, IL17RC, PRPF6, TRAF5, IL17RB, RTN4IP1, IKBKE, PGK1, DUSP5, SNED1, NAA25, CDC40, TMA7, MIR221, CD4, KAT7, PROC, SSH3, PCF11, PRKN, RPL41, MAGEA4,
DDX46, DUSP6, SSH2, PRPF18, DUOXA2, RPL31, CXCL1, RPL29, TUB, USP25, MAGEA1, CEACAM7, IL17C, ACTR1B, TAF10, ACTR1A, PDE1C, RAB1A, HPGD, TNFSF8, RBFOX1, EXOSC5, TCP11, BTG1, NRP2,
RREB1, PABPC1, MIR346, NKAP, RPL30, DVL2, YEATS4, PLS1, IL2, TNFSF13B, TMEM184C, NAA10, GAPDH, CALCR, RBM23, GUSB, IL17RE, RORC, IL17RD, IL25, RPL10, EEF1B2, CBS, CYP24A1, EEF2,
CTDSPL, EIF4A3, ADAP1, VEGFD, UBE2G1, TIMP4, GADD45G, MIR130B, MIR191, TPM1, SRF, SNORA29, PDCL3, MIR197, EXOSC8, CCK, ENO1, RPSA, RPL3, FLCN, CD248, ARF4, PRPF3, SSH1, GPD1,
PRPF19, UBE2G2, TXNRD2, CD40, IL17F, TIMP3, CSRP3, EIF5, TIPARP, USF2, ERCC3, UBP1, ARF1, PAM16, S100A13, CNR2, MADCAM1, EIF2AK2, EXOC3, OXR1, PDE1B, CITED1, HOXB5, KRT84, RAB27B,
SUMF2, PHKG2, LDHA, PIGF, AURKC, MIR19A, MYH10, CDC7, HES6, RIMS1, CD40LG, LDHB, MIR100, PCCA, ANXA6, H3C8, H3C12, H3C11, H3C7, H3C4, H3C2, EEF1A1P6, PTGS2, CD58, RASSF1,
PPIA, CALCB, TNFRSF1A, TRAF4, H3C6, DEFB4A, SMPD1, BCL3, H3C3, H3C10, H3C1, GHSR, TPI1, ITGAV, DUSP1, UBE2N, SCRT1, TXNL1, CARD9, CEBPD, TPM3, FOXE1, STMN2, TP73, MAP3K20,
USF1, GHRL, CDKN2A, CD44, CA9, GART, CA12, FLT1, HNRNPU, SFN, BUB1, SHOX2, HEY2, MAZ, CDC42, GSK3B, COL18A1, SLC7A5, FADD, HNF4A, TSG101, ESRRA, FGF17, MBOAT4, SHC1,
HSPA4, UGT2B17, GDNF, ENO2, LY6E, RXFP2, FGG, PTPRJ, BAG1, CCR4, CTSD, UPRT, PAX1, SCGB2A2, ITPA, TNFSF14, EEF1A1, UBE2D2, BUB1B, TLR10, NANOG, CILK1, MMP11, EIF4EBP1, ALOX15,
FSTL3, MIR31, FLOT1, SLCO4A1, YY1, CAPN1, FLNB, TRAC, RECK, AIFM1, NFKBIZ, LEPR, SCTR, S100A6, VCAM1, IGFBP6, CD48, FFAR4, SEM1, MMP10, RPL13A, APBB1, HSF1, PLCG2, CST3,
CCNA2, NME1, CD276, ATG7, TFG, CD86, BCO1, MMP14, MLNR, GABARAP, SPINK1, MMP3, RAMP3, CD244, HK2, KCNH2, HTRA2, LCN2, SDHA, CEACAM5, PAX9, PPP3R1, GFRA1, ZEB1, CD80,
MLC1, IGBP1, OR10A4, OGT, EPS15, E2F1, FAT1, NPB, MBP, ATF2, ADAM17, PGAM2, FANCD2, SNAI1, RAMP1, IRAK4, FRS2, PRDX2, AXIN1, NPAT, FZD1, MAN1A2, HSPB1, FBXW7, VIM,
CTLA4, CDR1, FOXO3, PGAM1, TERT, RAD50, FOS, KLF4, CUL1, CGB7, BPGM, GRP, NDRG1, AGER, SDHB, CGB5, TUBA1A, TIMP2, PGC, TCF7, SKP1, NTS, FST, CGB3, CGB8,
BCAS4, TLX3, SOX2, RASSF10, TCF7L2, HEY1, IL2RG, TRH, PIAS3, LAMA2, ABI3BP, FOXP3, PIAS1, CST4, ULBP2, CDIPT, REL, CHGB, ABCG2, TNFRSF10A, POU4F2, TPH1, MIR222, CD207, BTD,
IFI16, VCL, ABCC3, ST13, ARHGAP18, S1PR2, BCAS3, SDCBP, PIN1, STARD13, ALCAM, SMAD6, GCG, ESM1, PLD2, PRKAA1, DBH, SAT1, FOSL1, EPHB4, PTPN13, DPP7, TUBB2A, GRAP2, ATP6V0A1,
RPS6, CD63, KAT2B, THY1, ARTN, HDAC6, TUBB, FGF1, TKTL1, MCM8, BSG, CEACAM6, CSN2, IL6, DAPK1, ACTA1, SERPINE1, CASP2, GCGR, ESR2, PDPN, PCYT1A, HLTF, FOXA2, DNMT3B,
CD177, CDC25C, PCSK2, MMP13, HDAC1, ANPEP, FXYD5, GFI1, EPOR, FDFT1, CCKBR, KRT20, MAPKAPK2, IL2RA, PCSK1, P2RY2, EGR1, SHC3, TBK1, PLK1, RPS27A, SKAP2, ARF6, AICDA, CAV2,
MAPK14, EPHA2, DUSP4, CORT, HSPG2, PTHLH, PHF1, HMGA2, CYP20A1, PAM, MMP7, MTHFR, FGFR3, ICAM1, OSTC, SYP, CXCL10, MCM7, PLCG1, NRTN, WAS, TKT, GLI1, SLC35A2, ITGA4,
MCF2, SPP1, PDGFB, CAV1, FGF7, ENGASE, GOLPH3, MRPS7, GZMB, LPO, NF1, CD99, EPO

Gene set: thyroid cancer cell
Cancer cell of the thyroid gland. (BRENDA Tissue and Enzyme Source Ontology, BTO_0000196)
